crystalluria
Mus musculus, Mouse Genome Informatics, Mammalian Phenotype annotations of single-gene genotypes

excretion of crystalline material in the urine

Identifier: MP:0009645
Parent terms: is a abnormal urine homeostasis

Genes whose perturbation gives this phenotype (10):
- Agxt (alanine-glyoxylate aminotransferase): Agxt<tm1Ull>/Agxt<tm1Ull> PMID:17110443
- Alms1 (ALMS1, centrosome and basal body associated): Alms1<Gt(XH152)Byg>/Alms1<Gt(XH152)Byg> PMID:16000322
- Aprt (adenine phosphoribosyl transferase): Aprt<tm1Jat>/Aprt<tm1Jat> PMID:9689017
- Cltrn (collectrin, amino acid transport regulator): Cltrn<tm1Thu>/Y PMID:16985211
- Slc3a1 (solute carrier family 3, member 1): Slc3a1<pbl>/Slc3a1<pbl> PMID:12923163
- Slc7a9 (solute carrier family 7 (cationic amino acid transporter, y+ system), member 9): Slc7a9<tm1Nune>/Slc7a9<tm1Nune> PMID:12915471
- Spp1 (secreted phosphoprotein 1): Spp1<tm1Blh>/Spp1<tm1Blh> PMID:12506146; Spp1<tm1Blh>/Spp1<tm1Blh> PMID:17898038
- Umod (uromodulin): Umod<tm1Xrw>/Umod<tm1Xrw> PMID:17898038
- Uox (urate oxidase): Uox<tm1Bay>/Uox<tm1Bay> PMID:11316859
- Xdh (xanthine dehydrogenase): Xdh<tm1Fink>/Xdh<tm1Fink> PMID:19667249
